Agelena silvatica: curated Gene Ontology annotations
Source: UniProt-GOA
Evidence codes: ISS sequence or structural similarity

cytoskeleton (cellular component, GO:0005856)
- C5HVZ5 (Actin): located in, ISS

dense body (cellular component, GO:0097433)
- C5HVZ5: located in, ISS

focal adhesion (cellular component, GO:0005925)
- C5HVZ5: located in, ISS

plasma membrane (cellular component, GO:0005886)
- C5HVZ5: located in, ISS
